Gene set: pharynx
Species: Danio rerio
Database: FishEnrichr library Anatomy GeneRIF
Set type: genes linked to the term through PubMed papers that mention both

Genes (35):
cdh2 edn1 vgll4a shha pak2a eve1 prdm1a wnt4 gcm2 fgfrl1b vgll4l fgf8a itga8 alcama sp7 pax1b dyrk1b fras1 nkx2-5 wnt8a foxi1 nup62l l1camb wnt11 vgll4b
ephb4a tbx1 atp2b1a vgll2a fgfrl1a fgfr2 ctnnb1 grhl3 jupa fgfr1a
